Organism: Homo sapiens
Source: Harmonizome
Phenotype-causing gene mutations of human phenotypes from disease knowledgebases

FRMD7 (mildly reduced visual acuity)
ACVR1 (ectopic ossification in tendon tissue; Formation of abnormal bony tissue within tendon tissue. (Human Phenotype Ontology, HP_0011988))
CREBBP, DNM2, PANK2, PNKD (disturbance of facial expression; An abnormality of the gestures or movements executed with the facial muscles with which emotions such as fear, joy, sadness, surprise, and disgust can be expressed. (Human Phenotype Ontology, HP_0005324))
CHRNG (bilateral camptodactyly)
CACNA1A, ESPN (abnormal vestibulo-ocular reflex; An abnormality of the vestibulo-ocular reflex (VOR). The VOR attempts to keep the image stable on the retina. Ideally passive or active head movements in one direction are compensated for by eye movements of equal magnitude. (Human Phenotype Ontology, HP_0007670))
B3GAT3 (bilateral elbow dislocations)
F5, LMAN1, MCFD2 (reduced factor v activity)
PRSS1, SPINK1 (pancreatic calcification; The presence of abnormal calcium deposition lesions in the pancreas. (Human Phenotype Ontology, HP_0005213))
RNASEH2B, TREX1 (chronic csf lymphocytosis; Chronic cerebrospinal fluid (CSF) lymphocytosis is defined as the finding, in at least two serial CSF examinations, of more than 5 cells per cubic millimeter. (Human Phenotype Ontology, HP_0009704))
ERCC6 (deep longitudinal plantar crease; Narrow, paramedian longitudinal depressions in the plantar skin of the forefoot. (Human Phenotype Ontology, HP_0004681))
POR (low maternal serum estriol; An abnormally high concentration of serum conjugated estriol as compared to normal values for gestational-age. (Human Phenotype Ontology, HP_0008073))
FXN (abnormal echocardiogram; An abnormality detectable by sonography of the heart (echocardiography). (Human Phenotype Ontology, HP_0003116))
KIF1B, RET, SDHB, SDHD, VHL (episodic hypertension)
BAP1, PTEN (intraocular melanoma; An ocular cancer that has_material_basis_in melanocytes and is located_in the eye. (Human Disease Ontology, DOID_1752))
CLN3, HEXA, PLP1, PPT1 (psychomotor deterioration; Loss of previously present mental and motor abilities. (Human Phenotype Ontology, HP_0002361))
F7, GGCX, VKORC1 (reduced factor vii activity)
TREM2, TYROBP, VPS13A (caudate atrophy)
GRIN2A (eeg with focal spike waves; EEG with focal sharp transient waves of a duration less than 80 msec followed by a slow wave. (Human Phenotype Ontology, HP_0011197))
BMPR1B (widened proximal tibial metaphyses)
HSD11B1 (premature pubarche; The onset of growth of pubic hair at an earlier age than normal. (Human Phenotype Ontology, HP_0012411))
TREX1 (progressive forgetfulness)
ACVRL1, ENG (gastrointestinal telangiectasia; Telangiectasia affecting thegastrointestinal tract. (Human Phenotype Ontology, HP_0002604))
FGFR3 (small abnormally formed scapulae)
SHOX (dorsal subluxation of ulna; Partial dislocation of the ulna in the dorsal direction. (Human Phenotype Ontology, HP_0006459))
ELANE, G6PC3, GATA2, GFI1 (abnormal monocyte count; An anomaly in the number of monocytes, which are myeloid mononuclear recirculating leukocyte that can act as a precursor of tissue macrophages, osteoclasts and some populations of tissue dendritic cells. (Human Phenotype Ontology, HP_0012310))
HSPB1, KCNJ10, SPTLC1 (chronic axonal neuropathy; An abnormality characterized by chronic impairment of the normal functioning of the axons. (Human Phenotype Ontology, HP_0007267))
KIF21A, TUBB3 (levator palpebrae superioris atrophy; Atrophy of the levator palpebrae superioris, the extraocular muscle that elevates the superior eyelid. (Human Phenotype Ontology, HP_0012241))
SOST, CCN6 (sclerotic vertebral endplates; Sclerosis (increased density) affecting vertebral end plates. (Human Phenotype Ontology, HP_0004576))
KRT17, SERPINB7, WNT10A (palmoplantar hyperhidrosis; An abnormally increased perspiration on palms and soles. (Human Phenotype Ontology, HP_0007410))
BANF1 (sinus tachycardia; Inappropriate sinus tachycardia is a nonparoxysmal tachyarrhythmia characterized by an increased resting heart rate (HR) and/or an exaggerated HR response to minimal exertion or a change in body posture. HR is constantly above the physiological range with no appropriate relation to metabolic or physiological demands. (Human Phenotype Ontology, HP_0011703))

Collection: HPO Gene-Disease Associations
